condensed nuclear chromosome (GO:0000794)
Drosophila melanogaster, FlyEnrichr library GO Cellular Component 2018

Set type: genes annotated to a Gene Ontology cellular component

Genes (23):
- cid (centromere identifier)
- Mat89Ba (Maternal transcript 89Ba)
- Sumo (Small ubiquitin like modifier)
- aurB (aurora B)
- mod(mdg4) (modifier of mdg4)
- Su(var)205 (Suppressor of variegation 205)
- ms(3)K81 (male sterile (3) K81)
- barr (barren)
- spn-A (spindle A)
- aurA (aurora A)
- lwr (lesswright)
- vtd (verthandi)
- SA1 (Stromalin 1)
- lolal (lola like)
- rad50 (rad50)
- Cap-D2 (CAP-D2 condensin subunit)
- SA2 (Stromalin 2)
- sls (sallimus)
- Mlh1 (Mlh1)
- vilya (vilya)
- mei-S332 (meiotic from via Salaria 332)
- Cenp-C (Centromeric protein-C)
- Cap-D3 (Chromosome associated protein D3)
